Organism: Homo sapiens
Source: Human Reference Atlas ASCT+B tables
Organ: allen brain
References: Siletti, Kimberly et al. 2022. "Transcriptomic diversity of cell types across the adult human brain." bioRxiv. https://doi.org/10.1101/2022.10.12.511898; https://doi.org/10.1101/2022.10.12.511898

Gene markers (1):
AVP

Cell type: Splat_410, allen brain
Located in: gray matter of forebrain
